Gene set: embryonic hemopoiesis
Species: Danio rerio
Database: FishEnrichr library Phenotype GeneRIF Predicted zscore
Set type: genes predicted for the term from their co-expression with genes already linked to it

Genes (62):
adgra2 apln boc cdon col1a1b dlx1a dlx2a dlx5a dusp6 ednraa enpp2 fam53b fgf3 fgfr2 foxc1a foxc1b foxo4 gata1a gata5 gfi1b hapln1a hes1 hey1 itga2b itga8
itgb1a jag1b kdm2aa kdm6bb klf2a klf6a lrp5 lum lzts2a macf1a med12 meis1b mmp14a mmp14b msna myh11a net1 nkx2-5 nog2 notch2 nr2f1a nr2f2 osr1 p4ha2 pcdh18b
pdgfra sfrp2 slit3 sox5 spns2 srgap2 tgfb3 vclb vgll4b wnt5b yap1 zeb2a
